MP_INCREASED_SPLENOCYTE_NUMBER
Mus musculus, MSigDB 2026.2.Mm, Mammalian Phenotype Ontology

increase in the expected number of cells of the spleen

Exact source: MP:0009338

Members (27):
Bcl2l11, Bmf, Bsg, C9orf72, Card11, Crh, Esrra, Fam210b, Fas, Gata1, Grk6, Il2, Klf13, Lcn2, Mfap2, Pkn1, Procr, Ptpn2, Rinl, Sesn1, Stat5b, Tet2, Trex1, Unc93b1, Usp21,
Was, Zc3h12c
